# regulation of germinal center formation

Organism: Homo sapiens
Source: Harmonizome dataset GO Biological Process Annotations
Set type: biological process
Association: gene-biological process associations from curated gene annotations
Measurement: association by literature curation

Any process that modulates the frequency, rate, or extent of germinal center formation. (Gene Ontology, GO_0002634)

Genes (9):
ADA, BCL6, FOXJ1, MEF2C, RC3H1, TNFAIP3, TNFRSF13C, TNFSF13, TNFSF13B

Link: http://amigo.geneontology.org/amigo/term/GO:0002634
